Organism: Mus musculus (genes given as human orthologs)
Source: Harmonizome dataset MPO Gene-Phenotype Associations
Set type: phenotype
Association: gene-phenotype associations from phenotyping studies of knockout mice
Measurement: association by various assays depending on phenotype

Genes (20):
GJA1, NKX2-5, GJA5, TBX5, IDUA, DMD, VEGFA, SCN1A, LMNA, VCL, TBX3, THRA, SYNE1, HOPX, PITX2, ESRRG, KCNQ1, IRX3, SCN5A, MYLK3

Gene set: bundle branch block
Block of conduction of electrical impulses along the Bundle of His or along one of its bundle branches. (Human Phenotype Ontology, HP_0011710)
Link: http://www.informatics.jax.org/searches/Phat.cgi?id=MP:0010636
